Gene set: GOBP_INTERLEUKIN_5_PRODUCTION
Species: Mus musculus
Database: MSigDB 2026.2.Mm, GO biological process
Description: interleukin-5 production
Exact source: GO:0032634

Members (19):
- Crlf2 (cytokine receptor-like factor 2)
- Epx (eosinophil peroxidase)
- Foxp3 (forkhead box P3)
- Gata3 (GATA binding protein 3)
- Il17ra (interleukin 17 receptor A)
- Il17rb (interleukin 17 receptor B)
- Il1rap (interleukin 1 receptor accessory protein)
- Il1rl1 (interleukin 1 receptor-like 1)
- Il33 (interleukin 33)
- Il5ra (interleukin 5 receptor, alpha)
- Il9 (interleukin 9)
- Lef1 (lymphoid enhancer binding factor 1)
- Nlrp3 (NLR family, pyrin domain containing 3)
- Pde4d (phosphodiesterase 4D, cAMP specific)
- Prkcz (protein kinase C, zeta)
- Rara (retinoic acid receptor, alpha)
- Scgb1a1 (secretoglobin, family 1A, member 1)
- Tnfrsf21 (tumor necrosis factor receptor superfamily, member 21)
- Tslp (thymic stromal lymphopoietin)
